SPEN
Homo sapiens, miEAA, NPInter mature

microRNAs (146):
- hsa-miR-4322
- hsa-miR-323b-3p
- hsa-miR-363-3p
- hsa-miR-1236-3p
- hsa-miR-608
- hsa-miR-520a-3p
- hsa-miR-615-3p
- hsa-miR-4265
- hsa-miR-106b-3p
- hsa-miR-320b
- hsa-miR-548a-5p
- hsa-miR-193b-3p
- hsa-miR-449a
- hsa-miR-16-1-3p
- hsa-miR-186-3p
- hsa-miR-508-3p
- hsa-miR-635
- hsa-miR-3163
- hsa-miR-185-3p
- hsa-miR-4271
- hsa-miR-342-3p
- hsa-miR-1914-3p
- hsa-miR-1285-3p
- hsa-miR-331-3p
- hsa-miR-612
- hsa-miR-3189-3p
- hsa-miR-15b-3p
- hsa-miR-4309
- hsa-miR-624-3p
- hsa-miR-1238-3p
- hsa-miR-30c-1-3p
- hsa-miR-3161
- hsa-miR-1200
- hsa-miR-29a-3p
- hsa-miR-96-3p
- hsa-miR-23b-3p
- hsa-miR-548d-3p
- hsa-miR-449b-3p
- hsa-miR-876-3p
- hsa-miR-145-3p
- hsa-miR-564
- hsa-miR-3198
- hsa-miR-548x-3p
- hsa-miR-552-3p
- hsa-miR-524-3p
- hsa-miR-520d-3p
- hsa-miR-135b-5p
- hsa-miR-150-3p
- hsa-miR-941
- hsa-miR-509-3-5p
- hsa-miR-203a-3p
- hsa-miR-922
- hsa-miR-222-3p
- hsa-miR-144-3p
- hsa-miR-567
- hsa-miR-541-3p
- hsa-miR-4306
- hsa-miR-651-5p
- hsa-miR-3125
- hsa-miR-224-3p
- hsa-miR-320a-3p
- hsa-miR-497-3p
- hsa-miR-570-3p
- hsa-miR-654-3p
- hsa-miR-195-3p
- hsa-miR-509-3p
- hsa-miR-30e-3p
- hsa-miR-199a-3p
- hsa-miR-761
- hsa-miR-483-3p
- hsa-miR-183-3p
- hsa-miR-4298
- hsa-miR-4296
- hsa-miR-16-2-3p
- hsa-miR-1271-5p
- hsa-miR-29c-3p
- hsa-miR-381-3p
- hsa-miR-1290
- hsa-miR-1275
- hsa-miR-29b-2-5p
- hsa-miR-30d-3p
- hsa-miR-496
- hsa-miR-214-3p
- hsa-miR-3065-3p
- hsa-miR-376b-3p
- hsa-miR-26a-2-3p
- hsa-miR-3152-3p
- hsa-miR-182-3p
- hsa-miR-4644
- hsa-miR-181b-3p
- hsa-miR-34a-3p
- hsa-miR-324-3p
- hsa-miR-4259
- hsa-miR-520h
- hsa-miR-520g-3p
- hsa-miR-300
- hsa-miR-320c
- hsa-miR-1264
- hsa-miR-595
- hsa-miR-146a-3p
- hsa-miR-3124-5p
- hsa-miR-3167
- hsa-miR-769-3p
- hsa-miR-3201
- hsa-miR-493-3p
- hsa-miR-502-3p
- hsa-miR-4255
- hsa-miR-4294
- hsa-miR-575
- hsa-miR-6838-5p
- hsa-miR-423-5p
- hsa-miR-223-3p
- hsa-miR-542-3p
- hsa-miR-877-3p
- hsa-miR-199b-3p
- hsa-miR-888-3p
- hsa-miR-3138
- hsa-miR-142-3p
- hsa-miR-665
- hsa-miR-194-3p
- hsa-miR-4292
- hsa-miR-548g-3p
- hsa-miR-424-3p
- hsa-miR-34c-3p
- hsa-miR-4262
- hsa-miR-30b-3p
- hsa-miR-625-3p
- hsa-miR-656-3p
- hsa-miR-1258
- hsa-miR-382-5p
- hsa-miR-15a-3p
- hsa-miR-30a-3p
- hsa-miR-138-2-3p
- hsa-miR-328-3p
- hsa-miR-3145-3p
- hsa-miR-3129-5p
- hsa-miR-378c
- hsa-miR-622
- hsa-miR-26b-3p
- hsa-miR-24-2-5p
- hsa-miR-140-3p
- hsa-miR-125b-5p
- hsa-miR-764
- hsa-miR-548b-3p
- hsa-miR-320d
- hsa-miR-876-5p
